microRNA set: zinc export across plasma membrane (GO:0140882)
Species: Mus musculus
Database: miEAA, GO Annotations indirect mature

microRNAs (7):
- mmu-miR-136-5p
- mmu-miR-149-5p
- mmu-miR-26a-5p
- mmu-miR-30e-5p
- mmu-miR-34b-5p
- mmu-miR-425-5p
- mmu-miR-5101
